Organism: Homo sapiens
Source: miEAA, SM2miR mature

microRNAs (1):
hsa-miR-203a-3p

microRNA set: Phorbol ester TPA
